# ischemia

Organism: Xenopus laevis
Source: Alliance of Genome Resources disease annotations
Further genes annotated only to more specific terms: 436
Evidence codes: IEA electronic annotation

A vascular disease that is characterized by a restriction in blood supply to tissues.

Associated genes (28):
- angpt1.L (angiopoietin 1 L homeolog): implicated via orthology, IEA based on ANGPT1 (Hsa)
- angpt1.S (angiopoietin 1 S homeolog): implicated via orthology, IEA based on ANGPT1 (Hsa)
- csf3.L (colony stimulating factor 3 L homeolog): implicated via orthology, IEA based on CSF3 (Hsa)
- csf3.S (colony stimulating factor 3 S homeolog): implicated via orthology, IEA based on CSF3 (Hsa)
- cxcl10.L (C-X-C motif chemokine ligand 10 L homeolog): marker via orthology, IEA based on CXCL10 (Hsa)
- cxcl10.S (C-X-C motif chemokine ligand 10 S homeolog): marker via orthology, IEA based on CXCL10 (Hsa)
- egf.L (epidermal growth factor L homeolog): implicated via orthology, IEA based on EGF (Hsa)
- f7.S (coagulation factor 7 (serum prothrombin conversion accelerator) S homeolog): implicated via orthology, IEA based on F7 (Hsa)
- fgf1.L (fibroblast growth factor 1 L homeolog): implicated via orthology, IEA based on FGF1 (Hsa)
- fgf1.S (fibroblast growth factor 1 S homeolog): implicated via orthology, IEA based on FGF1 (Hsa)
- gh1.L (growth hormone 1 L homeolog): implicated via orthology, IEA based on GH1 (Hsa)
- gh1.S (growth hormone 1 S homeolog): implicated via orthology, IEA based on GH1 (Hsa)
- gpx3.L (glutathione peroxidase 3 L homeolog): implicated via orthology, IEA based on GPX3 (Hsa)
- gpx3.S (glutathione peroxidase 3 S homeolog): implicated via orthology, IEA based on GPX3 (Hsa)
- il10.L (interleukin 10 L homeolog): implicated via orthology, IEA based on IL10 (Hsa)
- il10.S (interleukin 10 S homeolog): implicated via orthology, IEA based on IL10 (Hsa)
- mbl2.L (mannose binding lectin 2 L homeolog): implicated via orthology, IEA based on MBL2 (Hsa)
- mthfr.L (methylenetetrahydrofolate reductase (NAD(P)H) L homeolog): implicated via orthology, IEA based on MTHFR (Hsa)
- mthfr.S (methylenetetrahydrofolate reductase (NAD(P)H) S homeolog): implicated via orthology, IEA based on MTHFR (Hsa)
- pnmt.L (phenylethanolamine N-methyltransferase L homeolog): marker via orthology, IEA based on PNMT (Hsa)
- pnmt.S (phenylethanolamine N-methyltransferase S homeolog): marker via orthology, IEA based on PNMT (Hsa)
- proc.L (protein C, inactivator of coagulation factors Va and VIIIa L homeolog): implicated via orthology, IEA based on PROC (Hsa)
- proc.S (protein C, inactivator of coagulation factors Va and VIIIa S homeolog): implicated via orthology, IEA based on PROC (Hsa)
- ptgs1.S (prostaglandin-endoperoxide synthase 1 S homeolog): implicated via orthology, IEA based on PTGS1 (Hsa)
- sod2.L (superoxide dismutase 2 L homeolog): implicated via orthology, IEA based on SOD2 (Hsa)
- sod2.S (superoxide dismutase 2 S homeolog): implicated via orthology, IEA based on SOD2 (Hsa)
- th.L (tyrosine hydroxylase L homeolog): marker via orthology, IEA based on TH (Hsa)
- th.S (tyrosine hydroxylase S homeolog): marker via orthology, IEA based on TH (Hsa)

Identifier: DOID:326
Synonyms: ischemias
Parent terms: is a vascular disease; is a Pathologic Processes
Child terms with annotated genes: limb ischemia (12); brain ischemia (165); Reperfusion Injury (17); Myocardial Ischemia (375)
